Organism: Mus musculus (genes given as human orthologs)
Source: Harmonizome dataset Allen Brain Atlas Adult Mouse Brain Tissue Gene Expression Profiles
Set type: tissue
Association: gene-tissue associations by differential expression of gene across tissues
Measurement: gene expression by in situ hybridization

High expression (660):
NME1, FGD5, HDAC6, TPH2, SLC22A3, CTHRC1, FANCL, DLL1, ZW10, RTRAF, HPS1, HSPE1, CLCN5, RIMKLB, FDFT1, SERGEF, ZFC3H1, BBX, DTNA, HTR1A, TRAPPC11, SLC6A4, PSME1, ATAD3A, ESR2,
CNTN1, MVD, HK1, PLEKHG4, RPS17, TET2, MAOB, LSR, SLC7A1, ZNF692, SLC19A3, CMTM2, CHPF2, P4HTM, SMYD3, PHKG2, SPAG4, BEND7, CPA5, CCL28, UMOD, PSMA6, MANSC4, TTC12, NCAM1,
CDYL2, SNRPN, SPG7, CRAT, WNT5A, CYP51A1, AP3B2, RCAN2, SCAMP5, VWA5B1, CNTNAP3, DRC11, SRP19, PGAP1, RABAC1, TUBB3, GCH1, HERC2, KCNK7, ERO1A, MCEMP1, SBK3, SCRIB, DNTTIP1, ACAT1,
PCDHAC2, C16orf46, SCOC, GIP, RCAN3, SCG5, ABAT, UBP1, ZBTB2, SH3GLB2, MVK, CCT4, KLF11, IER3IP1, NOP10, ZNF208, PTOV1, EXOC4, RHBDD1, TRIM36, DDX24, RIT2, BLTP1, PMM1, PCDHAC1,
HDAC3, EVA1C, MEPE, MXD1, ANTKMT, DCPS, SLC17A8, EN1, CRYBA2, SLC71A1, HPF1, STX3, ERAP1, SORCS1, IFT46, USP14, HCAR2, SLC10A2, CDS2, KCNS3, MAPT, GP1BB, CFAP36, MTERF3, AS3MT,
SLC16A5, BACE1, ZNF76, MAST1, PAFAH1B3, C19orf44, LRRC41, CBLN4, VIT, CASTOR2, PRKN, ARHGAP12, SPAG6, FAM8A1, RUNX1, PGRMC2, RNF166, AMIGO2, EIF4A2, FAM193A, CERT1, RAPH1, USP34, GRIP2, ORMDL2,
ACTR10, MIS18BP1, UBA2, CSDE1, MAOA, FCHSD1, NAA16, MCRIP1, UCN, ACP6, ALG14, DNAJC12, LRPAP1, ACACA, CD36, FAM184A, STARD13, RPAP1, TOM1L2, MAN2B2, NAV1, COLGALT1, SEC23A, TMX3, NOP56,
DRAP1, TSR2, C4orf46, SLC10A4, NXF1, RAC3, AMN1, TIMM17B, IRX4, AMPD3, FH, PSME3, LONRF3, SH2D7, MRPS15, NSUN3, GAB2, SQSTM1, PRKCQ, LAX1, RPL14, BCL9, ANKRD6, LAMP3, MSANTD4,
HIGD1A, UGDH, TMEM126B, SLC36A1, COX4I2, SPAG16, MOSPD2, EXOC5, RLIM, YARS2, PACSIN1, COL4A2, PSMB2, PPP1R14C, UQCRFS1, KIF3A, USP9X, CCT5, RASGRF1, SLC35E3, IGDCC3, XBP1, NTN3, RNF170, AGR3,
POGLUT1, SNX6, PGD, IPO8, HEBP2, METTL27, PCM1, APEH, STK33, NUP98, UGT2B17, SLIT2, CEP162, MGA, VPS33B, GPC5, PGM1, COQ4, CDHR2, TAS2R42, BIRC6, TNS1, LANCL3, TMEM179B, HAUS4,
TMEM185A, TRIM47, TOMM22, RUFY2, CLPS, RPL37A, SEC24A, GRAP, DDC, PSMB1, HNRNPH1, XRCC3, MRPL35, LRRC38, UBAP2, RGS2, ELAVL2, HSPA12B, DGKA, DDX6, LTAP1, BPNT1, ACLY, DYNLT4, FAM149A,
ASB5, NDUFA2, ADAMTS10, MASTL, ARHGEF11, PTBP2, TECR, ATP5MC1, CARMIL3, LTBR, ZNF266, PFDN4, GNPDA1, ELOVL6, CUL4B, NOP58, CREBRF, NFE2L1, PTPN11, TJAP1, TSPAN6, ISM1, PRP4K, VAV2, CHD6,
ACSL4, SLC5A7, HSP90B1, SNRPD1, SHMT2, ITGB2, SLC39A7, RPL10, ADA, MYOM3, EIF3I, TRMT10B, ASCC1, NUP214, DENND1B, ZNF639, GGA2, RFLNB, DUS2, CLPP, VCP, JMJD4, ATG12, TMEM41B, MAFG,
LRRC47, ZFHX4, CRHR2, ZBTB7B, CRADD, TAAR5, ALX4, MORF4L1, OR2B11, NXN, SERPINB7, LRRC43, HCRTR1, ITPR2, ATP6V1E1, AP3B1, LCTL, TBCD, SNRPD2, GRINA, OSBPL9, COQ6, AP3D1, TARBP2, ASL,
TMEM175, CERCAM, PPP1R3D, USP7, PLA2G3, PPARGC1B, AMIGO1, DAPK3, AP3S2, HS6ST2, ATG9B, CGREF1, ATPAF2, ADAM20, BCAT1, FNDC10, NCCRP1, PCDH10, PSMG1, GNG2, TULP3, RBM4, ZDBF2, PHPT1, PCDH11X,
TRAM1L1, CRIP3, SLC44A2, PSME2, HTR2B, PDGFRL, ENPP5, CUL9, SYP, AP2A1, GYG1, LRCH2, ATG4B, OSCP1, TPGS2, CFI, GUCY2F, HSPBAP1, CHUK, PNPT1, ZNF559-ZNF177, ME1, SNRPD3, DYNC2I1, HSD17B6,
CLCN7, PODXL2, CACNA2D1, OR52D1, OPN4, COPS3, IPO4, PEA15, TP53, ILF3, ZNF799, IDUA, NUDT11, IQCF1, ERH, MSTO1, RTN3, RBFOX2, CYB5B, PRXL2B, LNPK, TCAF1, NFKBIL1, STAT2, ROPN1L,
COL25A1, AGO2, LRRC46, SUSD2, MAN1B1, MYBPH, CHD5, OPRL1, RAD9A, IRX1, FLT3LG, SLC17A4, CCDC116, FCGR1A, KLRD1, FLII, SOX15, ASB12, DLEC1, AVL9, COMTD1, EXOC1, MID2, DPYSL2, CORIN,
NUBP2, STON2, ADAMTS5, GREM2, SLCO3A1, GNG5, FBXO3, LMF1, GALC, LOC101928761, NUP155, PSEN2, SLC9A7, PALM2AKAP2, SMG6, RRAGB, ALG5, GALNT2, KLHL22, S100A10, EFCAB5, MGAT4C, IFT70B, PQBP1, MAP1B,
AKNAD1, CSPP1, PTCHD1, ACADVL, BBS4, CLK3, CAMP, LNPEP, ASAH1, AP3M1, PANX1, C10orf90, NCAPG, TGM5, TRA2B, GATAD1, PYROXD2, RPS10, ALDH5A1, ARHGEF10L, EOGT, ZNF706, SLC22A17, AASDHPPT, UQCRC1,
RPL5, MCCC1, PTDSS1, ARHGEF15, ANKUB1, CIDEB, ARHGEF6, TMEM33, ARRB2, MAP2K2, EHD4, CDAN1, RNASEL, CTBP2, SLC36A4, NAT8B, SAXO4, RAB3GAP2, AK7, PSMB7, PFDN1, KLKB1, PTGR2, OR13C8, CTTN,
CSTA, SC5D, RNF34, ZBTB11, PNMA3, ATG5, TUBD1, UBXN7, HTR1B, POLR1C, MANBA, HSDL1, TNFSF13, UCK1, TTLL8, CBFA2T2, RPL23, HPRT1, SLC30A4, IFT88, CITED1, GALNT4, RRM2B, FAM228B, IDH1,
CALCRL, DTL, DNAH14, SLC18A2, DGKQ, SPOPL, SYNC, KIDINS220, MICOS10, PEG3, ADH4, GRIK2, SFRP5, AIG1, HELT, ARMCX6, USH2A, FHIT, LIPT1, GPKOW, ARFGEF1, TNKS, PRMT2, SLC12A5, CRMP1,
PAX5, OR8I2, ADH1C, COPS6, SS18, DECR2, PRRC2C, FTMT, FBXO11, MARCHF7, PDILT, SLC22A23, SNX33, ADCK5, DACH1, HM13, ACTBL2, TCHHL1, ATXN2, THSD7B, GANAB, CCDC28A, SHISA2, LRRC24, DNAI3,
SLC6A15, GSTO2, KLC1, PPP1R27, NAA80, CDK10, ITGAD, INSIG1, ZBED5, ATXN7L1, SEPTIN5, L1CAM, SLC2A2, SMPD1, CDH8, KXD1, ARHGAP9, GABRA1, KRT4, PYGO1, VPS50, WNT16, MAP2K3, NBR1, NAPB,
TRMT112, SMIM5, TRPM7, AKR1B1, CCAR1, POU2AF3, CAPZA1, ZNF846, KIFC3, CDHR4, CACYBP, MARCHF8, MAB21L4, RMC1, ZNF354B, CFAP44, SIRT4, PPP1R16A, EIF4EBP3, SHOC1, NFKB1, ALDH6A1, BTBD1, RPRD1A, TMEM114,
RPS2, SNRNP35, CD46, NCAPH2, COL4A1, ADH5, MEI1, KDELR2, STARD10, ATP6V1G1

Low expression (453):
PAPOLB, HEYL, FBP1, APOF, DAB2, IL31RA, NIPAL1, BLVRB, COXFA4L3, YIPF7, SP6, DCTPP1, STRA6, RBM20, F10, UGT2A3, SIGLECL1, FBXO6, FADD, NANP, SLC4A11, CTSW, ANKAR, RFC4, PHF21A,
SDS, HOXC5, ITIH2, CEP95, SLC16A10, UBE2W, TSLIG3A, ESRP2, MTX1, ISX, SPMIP10, SEC14L3, TMEM220, PTGR1, ORC5, PRSS23, TSSK2, ITPRID1, CCDC12, NMI, ABHD16B, IGF2BP2, SOST, USP1, IL1A,
POP1, CDC20, TCL1A, LOC100129520, OR11A1, IL17RD, ORC1, SLFN12L, HAUS7, SERPINA6, OXGR1, MCUR1, TRDMT1, KRT31, RGS19, MET, MTA2, HIP1, PPP1R3G, CIMIP6, EIF4EBP2, PHKG1, PHYHIP, TAL2, REEP4,
SULT1B1, THAP11, C8orf33, ANKRD22, SERPINA10, MAD2L2, ECM2, CASP3, IL24, INPP5D, LDB2, LKAAEAR1, GYPC, RFX2, PLSCR4, DNAAF19, YIPF4, DNASE2B, SIX6, NUDT13, C1orf53, ITGA5, MIDN, GCC2, RGR,
AMBRA1, LUM, PXK, C9orf152, LCN8, BRIX1, TXLNB, SMARCE1, ALOX5AP, RSPH6A, LARP4B, INSRR, SORCS2, ALPI, YOD1, INF2, FSCN3, RALY, ELOVL4, PPP1R26, FAF1, INTS7, TNFSF4, GLIS1, SYNGR4,
KLF10, NAB2, RADX, RAB40B, SMO, DELE1, PLCH2, STK11, GBP4, PROS1, HSD3B1, PIERCE2, NUDT9, ESS2, MGME1, MEF2D, CCDC80, TMCO5A, PRMT6, LENEP, TOB2, ATP23, ATF7IP2, AP3S1, SLC25A45,
MAML3, MYLK4, FNDC7, SPATA2L, TOR1AIP1, TCAP, CD7, BLM, ADRB2, IDO2, ZNF605, ZCCHC8, XRCC2, GCAT, CERS6, GABRA5, MS4A1, IL25, DDIT4L, THAP7, PLXND1, NMRK1, SULT2B1, F2, C1orf146,
MRGPRX2, SSMEM1, SMIM24, TRIB2, TBX19, IL18, HTR3B, MATN2, PCDHGB2, DHX33, KCNA10, RTKN2, SLC15A2, LIPI, MTIF3, ICAM2, KLHL28, CDKL3, RCN3, SUGT1, IL17B, LXN, FTSJ1, MAIP1, UBE2C,
ETFBKMT, CLBA1, ZC3H18, MOCS3, PARP9, TRIM54, ZCCHC24, AMDHD2, RCSD1, FURIN, ZNF436, HSD3B2, FCMR, ATXN1, SERPINB9, KCNS2, CYSLTR2, KIN, TGM1, CSTF2T, ESCO2, ARHGAP15, TRIR, CLHC1, MYO1A,
NEUROD2, B4GALT2, TSSK3, GUCA2A, BCL9L, NCOA2, ING4, PHTF2, TNNC1, IL40, ARSJ, ELOVL3, WDR19, WDR76, SH3BP1, COX7A1, SH2D4B, HLF, SNUPN, ZNF469, POLA1, GFY, SLC39A8, MEGF6, PIGQ,
ROR2, MCEE, NXNL2, GDNF, NPL, ACAP1, REM2, GPX6, CCL11, XRCC6, STPG3, FAABTP, VNN1, HNRNPA2B1, LRRC2, DVL2, VEGFC, POMK, MRPS21, TMEM164, CYP4A22, LYRM2, FBXL5, ASB10, PTK2B,
MATN4, GRM4, LIMD2, CXCR6, ZNF14, CCDC9B, DNAJB11, OPTC, FBXL20, LPAR4, ZBTB10, C5orf47, SUGCT, METTL23, TAAR2, DEPTOR, BORCS7, NALCN, TERT, CLPSL2, BRPF3, CTDNEP1, ARC, MYH3, COMMD5,
SERINC2, FZD1, PODN, MTMR2, CIMIP4, ANPEP, CCDC14, TOX3, BET1L, DUOXA2, NRN1, TIPE2, CDC40, SP2, TRIM31, KERA, SMIM3, ADAMTS15, NOL11, MLEC, IGSF21, SIL1, AADAT, SF3B3, RNASE10,
CLRN1, ARPP19, NRN1L, SLC38A11, HYAL3, TENT5D, PPP1R3C, NEK6, TPK1, MPG, COA8, LCN12, SORBS2, GNRHR, POLR3C, DMRT1, HOXC10, RIBC1, KBTBD11, PTGDR2, HHIPL1, ARHGAP22, PKHD1, ATP6V1G3, CDH26,
INO80, RIIAD1, EIF2B2, GATB, CWC27, AEBP2, MFAP2, HFE, GSDMD, OBSCN, ZWILCH, ZFP36, IKZF5, ANTXRL, MUC20, POLR1F, ARID3A, ITK, CNKSR1, ZMYND10, CACNB4, DHDH, PPP1R3B, GPR15, FOXO1,
PPP3CA, GDPGP1, FGL2, CD22, ZNF287, PGM5, GJA3, SLC26A11, ISG15, NFATC4, KCTD15, ADRA2A, PLAT, HTR4, CBX4, SPHKAP, CYB5R2, CHRNG, CDC42EP3, TEK, DNM2, MYO1F, TIPARP, BORA, CES3,
HLA-A, SH3TC1, CCDC73, LHX2, BNC2, MUSK, NFXL1, PARD3B, CXCL17, ADORA2A, SPATA46, ADGRF3, SPTY2D1, CLCA1, EFNA3, KRT36, CCN5, PRR5, C9orf78, ARFRP1, THBS1, NR4A2, ANGPTL2, TREH, LCN10,
VGLL4, KY, FBXL18, APOA4, C8orf74, MED26, XPO7, SEC14L2, MED13L, KRT23, RBP4, STOX1, CCPG1, THEM5, LNX2, TBC1D10A, SCGB1A1, MMP9, SYNJ2, RBM12, ARHGAP10, NAT14, SERTAD1, FABP12, TNNI2,
A1CF, SIGLEC10, CETN1

Gene list: periventricular mantle of isBM
